Organism: Mus musculus
Source: Alliance of Genome Resources disease annotations
Evidence codes: IEA electronic annotation

Associated genes (1):
- Kdm4b (lysine (K)-specific demethylase 4B): implicated via orthology, IEA based on KDM4B (Hsa)

Disease: autosomal dominant intellectual developmental disorder 65
An autosomal dominant intellectual developmental disorder characterized by delayed motor and speech acquisition, variably impaired intellectual development, and behavioral abnormalities that has material basis in heterozygous mutation in the KDM4B gene on chromosome 19p13.
Identifier: DOID:0061038
Synonyms: autosomal dominant mental retardation 65; MRD65
Parent terms: is a autosomal dominant intellectual developmental disorder
